# B cell receptor signaling pathway

Organism: Gallus gallus
Source: Gene Ontology annotations
Aspect: biological process
Evidence codes: IBA biological aspect of ancestor; IEA electronic annotation; IMP mutant phenotype

The series of molecular signals initiated by the cross-linking of an antigen receptor on a B cell.

Genes annotated directly (5):
- PRKCB (protein kinase C beta): involved in, IMP (occurs in B cell) PMID:16301747; IEA
- SH2B1 (SH2B adaptor protein 1): involved in, IBA; IEA
- SH2D6 (SH2 domain containing 6): involved in, IMP PMID:10023776
- SYK (spleen associated tyrosine kinase): involved in, IMP PMID:9697839; IBA
- TEC (tec protein tyrosine kinase): involved in, IBA; IEA

Genes annotated directly: involved in, IEA (14):
A0A8V1A2V7 BCAR1 BCL2 CD38 GRB2 KLHL6 NCKAP1L NFATC2 NFKB1 NFKBIZ PLEKHA1 PTPRC RFTN1 VAV3

Genes annotated directly: involved in, IBA (8):
A0A3Q3ASC7, BMX, BTK, CD79B, ITK, LAT2, LCK, TXK

Identifier: GO:0050853
Synonyms: B cell receptor signalling pathway; B lymphocyte receptor signaling pathway; B lymphocyte receptor signalling pathway; B-cell receptor signaling pathway; B-cell receptor signalling pathway; B-lymphocyte receptor signaling pathway
Parent terms: is a antigen receptor-mediated signaling pathway
Child terms with annotated genes: B cell receptor apoptotic signaling pathway (1)
